Organism: Homo sapiens
Source: Rat Genome Database Pathway Ontology annotations
Evidence codes: ISO sequence orthology

Genes annotated directly (7):
- ICAM1 (intercellular adhesion molecule 1): ISO PMID:29091898
- NFKB1 (nuclear factor kappa B subunit 1): ISO PMID:29091898
- IL6 (interleukin 6): ISO PMID:29091898
- HMGB1 (high mobility group box 1): ISO PMID:29091898
- PTGS2 (prostaglandin-endoperoxide synthase 2): ISO PMID:29091898
- IL1B (interleukin 1 beta): ISO PMID:29091898
- TNF (tumor necrosis factor): ISO PMID:29091898

Further genes annotated to more specific terms (126):
A2M, ADAM10, ADAM17, AIM2, AKT1, BAG4, BIRC2, BIRC3, CARD8, CASP1, CASP5, CASP8, CAV1, CEBPB, CEBPD, CHUK, CRP, CYLD, ERC1, FADD, FGG, FOS, FOXO1, GAB1, GAB2,
GRB2, HCK, HSP90B1, IKBKB, IKBKG, IL1A, IL1R1, IL1R2, IL1RAP, IL1RN, IL6R, IL6ST, IRAK1, IRAK2, IRAK3, IRAK4, IRF1, ITCH, JAK1, JAK2, JUN, JUNB, LBP, LMO4, MADD,
MAP2K3, MAP2K4, MAP2K6, MAP2K7, MAP3K1, MAP3K3, MAP3K5, MAP3K7, MAP4K2, MAP4K3, MAP4K4, MAP4K5, MAPK11, MAPK14, MAPK8, MCL1, MITF, MYC, MYD88, NLRP1, NLRP3, NRK, NSMAF, PELI1, PELI2,
PELI3, PIAS1, PIAS3, PIK3CA, PIK3R1, PRKCD, PRKCI, PRKCZ, PTPN11, PYCARD, RAC1, RACK1, RBCK1, RELA, RFFL, RIPK1, RNF11, RNF31, SHARPIN, SIGIRR, SMPD1, SMPD2, SOCS3, SOS1, SOS2,
SQSTM1, STAT1, STAT3, TAB1, TAB2, TAB3, TAX1BP1, TICAM2, TIMP1, TMED7-TICAM2, TNFAIP3, TNFRSF1A, TNFRSF1B, TNFSF11, TNIK, TOLLIP, TRADD, TRAF1, TRAF2, TRAF5, TRAF6, TXN, TYK2, UBE2N, UBE2V1,
VAV1

Pathway: pro-inflammatory cytokine mediated pathway
An early response of the innate immunity is the secretion of cytokines critical for the acute inflammatory response. The major pro-inflammatory cytokines are tumor necrosis factor alpha and the interleukins 1 and 6.
Identifier: PW:0000926
Parent terms: is a inflammatory response pathway
Child terms with annotated genes: tumor necrosis factor mediated signaling pathway (54); interleukin-6 signaling pathway (48); interleukin-1 signaling pathway (47)
